Atg1/ULK1 kinase complex
Candida albicans SC5314, Gene Ontology annotations

A protein complex consisting of Atg1 (or Atg1 homologs e.g. ULK1, ULK2 in mammals) and Atg13 along with other proteins that regulate its function (e.g. Atg17 in yeast or RB1CC1(FIP200) in mammals). This complex has serine/threonine protein kinase activity and is involved in autophagosome formation.

Identifier: GO:1990316
Synonyms: ATG1 kinase complex; ATG1-ATG13 complex; ATG1/ULK1 signaling complex; Atg1p signalling complex; autophagy-initiation complex; ULK complex
Parent terms: is a serine/threonine protein kinase complex; part of cytoplasm
Aspect: cellular component
Evidence codes: IBA biological aspect of ancestor; IEA electronic annotation

Genes annotated directly (4):
- ATG11: part of, IBA
- ATG13: part of, IBA
- ATG17: part of, IBA
- CAALFM_C112150CA (uncharacterized protein): part of, IEA; IBA
